negative regulation of lymphoid progenitor cell differentiation
Macaca mulatta, Gene Ontology annotations

Any process that stops, prevents or reduces the frequency, rate or extent of lymphoid progenitor cell differentiation.

Identifier: GO:1905457
Synonyms: down regulation of lymphoid progenitor cell differentiation; down-regulation of lymphoid progenitor cell differentiation; downregulation of lymphoid progenitor cell differentiation
Parent terms: is a negative regulation of hematopoietic progenitor cell differentiation; is a regulation of lymphoid progenitor cell differentiation
Regulates: negatively regulates lymphoid progenitor cell differentiation
Child terms with annotated genes: negative regulation of pro-B cell differentiation (2)
Aspect: biological process
Evidence codes: IEA electronic annotation

Genes annotated directly (1):
- PCID2 (PCI domain containing 2): involved in, IEA

Further genes annotated to more specific terms (2):
- NOTCH1 (notch receptor 1)
- HES1 (hes family bHLH transcription factor 1)
